Disease: combined pituitary hormone deficiency 6
Species: Mus musculus
Database: Alliance of Genome Resources disease annotations
Description: A combined pituitary hormone deficiency that has material basis in heterozygous mutation in the OTX2 gene on chromosome 14q21.
Identifier: DOID:0061022
Synonyms: COMBINED PITUITARY HORMONE DEFICIENCY, DOMINANT; CPHD6
Parent terms: is a autosomal dominant disease; is a combined pituitary hormone deficiency
Evidence codes: IEA electronic annotation

Associated genes (1):
- Otx2 (orthodenticle homeobox 2): implicated via orthology, IEA based on OTX2 (Hsa)
